Gene list: Monkeypox virus Zaire-96-I-16 glutaredoxin (gene: Q2L)
Species: Homo sapiens
Database: Enrichr library Virus-Host PPI P-HIPSTer 2020
Set type: human proteins that interact, or are predicted to interact, with a virus or viral protein
Resource: http://phipster.org/

Genes (9):
- SUMO2 (small ubiquitin like modifier 2)
- GRB2 (growth factor receptor bound protein 2)
- STAT3 (signal transducer and activator of transcription 3)
- SRC (SRC proto-oncogene, non-receptor tyrosine kinase)
- VARS1 (valyl-tRNA synthetase 1)
- VCP (valosin containing protein)
- AHCY (adenosylhomocysteinase)
- STAT1 (signal transducer and activator of transcription 1)
- GLRX (glutaredoxin)
